Organism: Rattus norvegicus
Source: miEAA, miRWalk GO mature

microRNAs (1):
rno-miR-290

microRNA set: GO0035924 cellular response to vascular endothelial growth factor stimulus
